Organism: Xenopus laevis
Source: Gene Ontology annotations
Aspect: molecular function
Evidence codes: IEA electronic annotation

Genes annotated directly (2):
- lyg2.S: enables, IEA
- lyz.L: enables, IEA

GO term: lysozyme activity
Catalysis of the hydrolysis of the beta-(1->4) linkages between N-acetylmuramic acid and N-acetyl-D-glucosamine residues in a peptidoglycan.
Identifier: GO:0003796
Synonyms: 1,4-N-acetylmuramidase activity; mucopeptide glucohydrolase activity; mucopeptide N-acetylmuramoylhydrolase activity; muramidase activity; N,O-diacetylmuramidase activity
Parent terms: is a hydrolase activity, hydrolyzing O-glycosyl compounds; is a peptidoglycan muralytic activity
